Organism: Homo sapiens
Source: Harmonizome dataset GO Molecular Function Annotations 2023
Set type: molecular function
Association: gene-molecular function associations from curated gene annotations
Measurement: association by literature curation

Genes (21):
- CTNS (cystinosin, lysosomal cystine transporter)
- SLC11A2 (solute carrier family 11 member 2)
- SLC15A1 (solute carrier family 15 member 1)
- SLC15A2 (solute carrier family 15 member 2)
- SLC15A3 (solute carrier family 15 member 3)
- SLC15A4 (solute carrier family 15 member 4)
- SLC16A1 (solute carrier family 16 member 1)
- SLC16A3 (solute carrier family 16 member 3)
- SLC17A5 (solute carrier family 17 member 5)
- SLC25A18 (solute carrier family 25 member 18)
- SLC25A22 (solute carrier family 25 member 22)
- SLC25A3 (solute carrier family 25 member 3)
- SLC2A10 (solute carrier family 2 member 10)
- SLC2A13 (solute carrier family 2 member 13)
- SLC2A9 (solute carrier family 2 member 9)
- SLC33A1 (solute carrier family 33 member 1)
- SLC33A2 (solute carrier family 33 member 2)
- SLC36A1 (solute carrier family 36 member 1)
- SLC36A2 (solute carrier family 36 member 2)
- SLC36A3 (solute carrier family 36 member 3)
- SLC46A1 (solute carrier family 46 member 1)

Gene list: solute:proton symporter activity
Catalysis of the transfer of a solute or solutes from one side of a membrane to the other according to the reaction: solute(out) + H+(out) = solute(in) + H+(in). (Gene Ontology, GO_0015295)
Link: http://amigo.geneontology.org/amigo/term/GO:0015295
